Organism: Homo sapiens
Source: GTRD 20.06 (part 4 of 5)
Method: at least one ChIP-seq meta-cluster of the factor in the promoter, -1000 to +100 bp from the transcription start site

Bound genes, continued:
C7orf57, ASAP2, SPRY4, ENSG00000272459, NAALADL1, AC002456.1, CDK14, CSGALNACT1, ITGAE, PRPF40A, SLC15A4, CRTAM, MB, MATN1-AS1, AC091271.1, C6orf89, C1QL1, MFSD6L, MICOS10, ENSG00000236677, ENSG00000260443, MFN2, MFAP1, NEMP1, ZHX2,
CTTNBP2NL, ANKRD42, AC005828.4, SAE1, MIR6790, NTRK2, BIRC6, RNF182, MAPK1IP1L, RCE1, PTCH1, ENSG00000236940, GLUD1P2, TCEA2, MTSS1, ENSG00000263809, NUTM1, TMUB2, CCDC148, ZNF542P, DUSP9, AL591845.1, KCNK12, NOVA1, SGMS2,
RAD54L, KCNT1, PREPL, SYP, PRKAR1A, TIGD4, AC007686.2, TSPYL4, ENSG00000249289, ALDH3B1, ZGRF1, RNVU1-19, NACA3P, AC007991.3, SLC44A4, HNRNPA0, AL365356.4, ILDR2, AC011498.1, JPT1, DPM1, PXDNL, ENSG00000235513, AC100871.2, SAXO6,
AKNA, RNU6-281P, CDC73, MYO1C, MANEA-DT, BCO2, ARHGEF1, MAX, AC084871.1, DCLRE1C, LOC105372066, RPL32, AGFG1, TACC1, GSTM3, MOGS, ENSG00000255221, RPSAP65, CCDC17, S100A13, LOXL2, WASHC2A, AL590787.1, CLK4, ZNF155,
BIRC5, VTRNA1-3, LINC01503, ENSG00000274547, AC000403.1, NGFR, ENSG00000277511, MYL6B-AS1, EBP, AC087289.2, H2AC10P, PAK5, ENSG00000224897, C1orf54, SRRM5, OLFM1, RCL1, ACOT7, FERMT1, ABALON, SSBP3, ZNF789, ENSG00000198948, FMC1, IFT25,
QDPR, EED, FBXO8, IGFBP5, PSMC4, TOP3A, WWTR1, MRO, UBAC2-AS1, AF131216.4, EHF, ENSG00000254536, TESMIN, LINC00466, LOC124903670, MFNG, TNRC6C, AC018766.1, ANKLE2, ENSG00000261575, PAK1IP1, PTPN13, LOC100421257, ENSG00000276958, LINC01484,
RAB18, HAUS1, KIFC2, AADAT, HELQ, USP21, DISP1, FBXO34, FAM25BP, ENY2, CENPUP2, AP005137.2, ENSG00000259370, ENSG00000188850, PLPP3, CSGALNACT2, MIR8087, AFF1, AL132801.1, STX18, ZNF329, ENSG00000219565, FBXW5, AC009120.5, RNU6-1220P,
GIPR, ARVCF, CARS2, NCOA5, LOC105378933, SNX19, SREK1IP1, RNF146, PRKD2, NTAN1, FGFBP3, ZNF148, CRYL1, DHRS3, EIPR1, GARRE1, EIF2B1, MRPS9-AS2, LCA5, ZNF282, WEE2-AS1, PSMD7, WNT5A, AC005540.1, ZNF511,
RNU5F-3P, ANAPC16, SPINT2, CBFB, ATP6V1B1-AS1, AL117332.1, SLC14A1, TSC22D1, LINC02884, DNAJB1, ENSG00000255835, ZNF160, ESS2, PLK4, MEX3B, NRBP1, DDX17, PCGF1, ACTR6, ENSG00000268107, TEKT1, ADK, LINC02724, AL356753.1, NOCT,
USP2, SNX13, ENSG00000237054, EMC1, MAML1, MARK4, AC074327.1, RABGEF1, USP54, YAF2, MYOZ3, AC084262.1, DPH7, SPAG8, SOX9-AS1, UBQLN4, ELANE, PYROXD1, DDX19A-DT, CLDN16, SF3A2P1, KIF3A, PHB2, CD83, ENSG00000273179,
CHDH, NOP9, SCAF11, AC103952.1, AL513412.1, SNORA7A, ZNF287, SDHAP2, SDHD, MRPL39, MLF2, HSF1, ENSG00000255432, HCN3, HSPD1P12, NEURL4, RPL18, SNRPD3, RPL17, LAMB1, SH3BP1, ENSG00000268744, NINJ2, POLR3K, PSIP1,
TAF7, ENSG00000267472, AC142472.1, HAUS4, TAGLN2, WSPAR, MFSD2A, CCDC149, TRAV13-1, CCDC194, STAG3L4, HYAL3, HEXIM1, H2BC11, ABHD11, ICAM3, CHMP5, ENSG00000229511, CLASP1, ENSG00000283064, LOC105371240, SFTA1P, ZNF594-DT, SPESP1, IMPG1,
ZRANB3, SESN1, NCAPG2, C1QL3, ADIPOR2, AC068295.1, XRRA1, CAMLG, ALOX5AP, ENSG00000235636, FBXO11, EID2B, ANKS1B, NIBAN3, ZFYVE28, TBX3, ATG2B, RAD9B, SLC25A16, HAS2, TMEM63C, PRAME-AS, PSME2, PKN1, NEK9,
AP5S1, SCN7A, PLAC9P1, LTAP1, ZNF525, ENSG00000259474, PGM3, TMEM116, ANGEL1, EXD1, FILIP1L, ENSG00000248949, RAB27B, ATM, TMEM92, FZD3, ARPC3, RPL37A, SLC9A6, ZNF436-AS1, AL353593.1, ST7L, RHBG, RGS3, SPEF1,
SPRR4, ENSG00000232915, DLGAP5, MED10, FCF1P3, SHANK2, ENSG00000271099, MAP6, NKAPP1, ZNF28, CFAP73, DAD1, MTNAP1, TMEM190, CHP2, AC009955.3, PRKCSH, NFIA-AS1, SEMA3F, ZC3H14, FHIP1B, KHDC1, NAGLU, AC079447.1, RPS2P10,
TRIM21, NR1D2, AC231533.1, ENSG00000226067, CNGA1, LOC124900460, AC005342.2, ACP7, ASF1B, JMJD4, ZNF20, HAO2, BNC2, HECTD2, FBXO42, LINC01844, ENSG00000269800, PRCC, BTBD7, ZMYND12, ENSG00000279068, ZNF708, RPS15AP30, MIR4439, MIR933,
RDH13, DSP, ENSG00000279852, AL031651.2, SNHG20, TIMM21, CARS1, PTPN1, ARHGEF10L, GINM1, WDR74, ZNF654, TRAJ7, DDX50, CPQ, ZNF217, ZNF324B, PNP, TSPAN9-IT1, BECN1, SLC19A3, AC107081.2, RDH10-AS1, ENSG00000197943, POLR3C,
AC097358.2, TCAF1, IFT38, RN7SL14P, ALG1L9P, EXOC5, AL160006.1, TIGD7, CDH13-AS2, SUN1, MRPL3, BIRC2, ZIM2-AS1, IDH1, AUTS2, PIDD1, AL162171.1, ARPIN, ENSG00000237585, GSTP1, BCL9, ENSG00000254552, ENSG00000230457, METTL8, TTC7B,
MYOM2, EVI2A, RPL32P30, LOC124903667, IRF3, C2CD5, PPP2R2C, ZNF843, GNA13, HOXD11, DLL1, RELT, PBX3, CDK11A, IGSF9, AP002815.1, ENTPD7, RNU6-296P, FAM131B, ENSG00000253553, AC007375.3, ZNF460-AS1, PRKACA, AQP3, ENSG00000228236,
ANGEL2, DNM1L, TRIM67, ENSG00000260992, CCDC28A-AS1, RPL34-DT, ACO2, FXYD6-AS1, LLPH-DT, SOS1, DRG1, ENSG00000272869, RNU1-38P, ENSG00000273433, ERH, ENSG00000230658, DSG3, PKMYT1, SHC4, ENSG00000267986, ATP8B4, AC004895.1, TRIM62, TRIM24, AC109495.1,
DNPH1, CSNK1G3, SUPT20H, AC134772.1, LSG1, ABHD12, COL6A3, ZNF501, GGCT, RUNDC3B, ENSG00000269021, CEP120, RELCH, AC011495.3, PDCD2L, CASP7, CEP78, R3HDM4, TLCD4, TBCCD1, CGB8, CCNY, ENSG00000268173, NHEJ1, ENSG00000213160,
ENSG00000231099, PARD3B, ENSG00000227775, ENSG00000279181, IL1B, RASAL1, BRI3, IL6ST-DT, PRR3, RNU6-558P, RORA-AS1, NCBP3, LOC101928894, EMC9, MGAT2, SMIM12, LINC02642, PLK5, TBC1D8, CSTB, AP3M1, EEF1A1, ABCD3, COL14A1, THEM4,
NKTR, UNC5B, BUB1B, GALK1, LOC101928682, RNF144B, ENSG00000159216, HLF, AC092675.1, AL645939.4, SRRM3, FBXL18, LINC00607, MAMDC2-AS1, PNO1, MIR3684, AC098850.2, SOD2, ENSG00000275646, CLDN23, COA4, LINC02953, LINC00632, PGPEP1, MIDEAS,
OSBPL3, IST1, LINC02396, AC083880.1, POLR2I, GNAL, AC108002.1, ENSG00000213778, GMEB1, RPLP1, TTC9B, ENSG00000242602, Vault-3, DENND1B, NFKBIL1, ATP5MK, METTL6, NMBR, SEL1L3, TMEM14C, WHSC1L2P, FRAT2, FGFRL1, MIGA1, FUNDC1,
SPRR2E, CANT1, SLC25A37, ENSG00000259522, ATP2B1, ZNF354A, MOCS2-DT, LRFN5, CHRNB4, ENSG00000237021, PLXNC1, SLC6A20, SLC25A42, RNF121, MDH2, ZNF443, FXYD6, CCDC32, MIR365A, RHBDD2, TP53BP1, SURF6, ADD1, RN7SL346P, ZNF432,
USP31, SLC22A17, RUNDC3A, MIR301A, SNHG16, PARVA, ENSG00000277752, RPS10, ENSG00000249846, AC124067.1, A1BG, LDHA, HEATR5B, A4GALT, RNA5SP242, SLC17A6, POGZ, RNMT, ENSG00000272693, GTF3C2, SCUBE2, SNW1, EPS8L1, NUDCD3, BRF1,
STK17B, KRT33A, ENSG00000263917, ENSG00000245750, FAM237A, CFAP95-DT, ESRRG, PDE7B-AS1, RNFT1, AC018553.2, GPER1, FAM218A, CARD8, FAM151B, CNOT1, TM9SF1, NOL3, SLC25A24, ENSG00000247199, ENSG00000249330, EXD2, PDE6D, GAD1, COL17A1, PAM16,
IBTK, RSL1D1, TOMM5, ENO3, HIPK1, FAM171A1, AKR1A1, F2, SCARA5, KDM5A, NPR2, CLUL1, NDUFS6, MAP3K5, H3C1, CCDC171, CTH, CCZ1, PSORS1C1, LRRFIP2, JAK2, ARL5A, AL357033.1, DHH-AS1, NDUFA12,
PERM1, AL590666.3, BEND6, CHAMP1, ZNF652-AS1, ENSG00000274605, PA2G4, HS1BP3-IT1, AP000894.4, IL18R1, LINC02730, CYB5D2, SNORD3J, PHC3, GEN1, CSPP1, AC083801.2, GLIS2-AS1, TBC1D24, GLRX, NFKBIA, DPAGT1, ENSG00000259060, AUNIP, ENSG00000253981,
SEPTIN1, MRPL22, AC018731.1, GPS2, AC018946.1, AC137630.3, OSBPL1A, DHTKD1, ENSG00000237499, HACL2, BPTF, ZNF576, GFM1, AC116366.1, FOXJ3, STXBP5-AS1, BTF3, MRPL36, ENSG00000261190, LOC105377543, GPRIN1, SEMA6B, SLC37A4, GARNL3, ENSG00000248668,
GARIN5A, PFN2, ABHD10, PRMT6, MINDY4, DDX39BP2, PUF60, DAXX, ADPGK, ST3GAL6, AL031432.3, TNFRSF10B, KLF10, VSIG10, APPBP2, TUBB, PCM1, COPS8-DT, E2F2, ENSG00000283515, LENG8-AS1, PPP5C, RAB2A, AL590705.1, PFKP,
TRIM46, SLC35A2, AC092354.1, SLC1A3, NSUN6, ZNF410, TNPO2, RNA5SP158, FUT3, ALDH1A3-AS1, TBCD, ENSG00000262708, PDPN, TP53I13, R3HDML-AS1, DOC2A, SLC6A6, MT-TT, KAT5, COX6C, DPH1, KPNA1, SGMS1, ENSG00000215067, MXD3,
ENSG00000244479, ZNF605, OSCP1, USP42, MORN5, LGALSL, CNTN2, THSD4, COMMD9, PCBP3, SCN1A, ZNF44, MT-TL1, ELAPOR1, KCNN4, VSTM2L, ZNF581, ENSG00000257488, SRD5A3-AS1, TYW1, SLC2A3, RIOX1, MAPDA, C1GALT1C1, SF3B6,
CCDC120, C14orf180, SRSF11, STON1-GTF2A1L, ENSG00000224614, RNU7-53P, PAK1, DMD, IER3, ZNF266, MT-TS2, ENSG00000280132, ATP6V1H, PROS1, ZFP2, TMEM39B, MAP3K14, AC006504.7, AC009126.1, CRBN, BCL7A, NDUFB6, VIM-AS1, GPBAR1, UVSSA,
PARP16, ENSG00000262728, DCAF4, ENSG00000245322, CSTBP1, ENSG00000260159, SCRN2, ZNF667-AS1, VPS13B-DT, CHCHD3, ITGB4, AL358937.1, ENSG00000225806, SGSM2, MTUS1, ENSG00000279979, TRMU, SORBS3, RPPH1, TYW5, UBTD1, ENSG00000279879, MTND5P11, PINLYP, EXO5,
PMEPA1, ENSG00000272273, FCRL3-AS1, SYK, ATP8B1-AS1, FLRT2, ORC4, LINC00662, PKDCC, PACS1, IGDCC3, SHANK1, LRRTM3, SCRN1, OGT, KIF22, RPS4X, AL360268.1, RN7SKP241, MMP16, LINC03009, ENSG00000259288, CELF5, MPV17, GDPD1,
LST1, HOATZ, NF1, C12orf76, ZNF780B, ENSG00000267446, PGLS, AL645941.1, NPHS1, POLR2J4, LINC01932, C15orf62, DHRS7B, HS3ST3B1, GORAB, CFAP95, USP37, WDFY4, KBTBD3, ZNF550, AC009309.1, ZNF475, LINC02763, LRRIQ3, CAAP1,
USP3-AS1, SMASR, EPHA5-AS1, AC002550.1, ENSG00000258179, UBE2L3, WNK3, AMBP, ENSG00000279541, TYW2, ODR4, CCR5, SQLE, NDUFA5, AKAP1, DSG1, LINC01970, GOLGA8A, ZC3H3, AL022396.1, CFAP418, RNA5SP21, NEUROD4, HADHB, POLD2,
RPL23AP11, ENSG00000228816, RNU4-84P, NCAM1-AS2, EIF4H, SLC35D4, STAM, EIF4G3, PRKAB1-AS1, FRMPD2, GTF2A1, STMN4, TBC1D13, FAABTP, FAM117B, CCL26, VWA8, ZFAT, CNTNAP2, AFTPH, LRG1, ENSG00000260877, ZNF565, ALDH8A1, CIMIP2C,
AL020994.1, AC084018.1, GJC1, AMN, ZC3H10, MRPL53, TIPARP, CCDC18, ZNF468, ENSG00000274430, KCTD15, EMC1-AS1, CIAO3, GMPR2, RALGAPA1, SIRT3, MEGF9, RNF149, DENND3-AS1, ENSG00000276664, AC134043.2, HLX, NMT1, EXOSC3, FLT1,
FAT3, CIZ1, CNTLN, ENSG00000280155, IQCF3, ZNF516, ATP5MF, SLC35A5, PRDM4, RAD21, AL513477.2, AC026358.1, FRMD8, PHF12, ENSG00000233033, FCHO1, ENSG00000278999, FPGS, YBX1, DNAJC5, GASK1B-AS1, BNIP3P8, PIGQ, ZEB1-AS1, LINC03013,
AC068987.2, ITPKB, LOC124900316, SNX30, CCT6P1, PALM, MTRR, ITGB8-AS1, RPS6KA1, GPNMB, ZNF510, ENSG00000250222, FARSA, LOC124903101, BTBD3, ENSG00000283189, ADGRG5, RPA3, NBPF26, XPO6, LRFN1, AC009227.2, IL1RAPL2, SLC9A5, TTC23L-AS1,
KLK7, SETDB1, EXOSC6, NDUFS3, MED29, DNAH3, METTL21A, UGDH-AS1, SHISAL1, HLA-DMA, CAVIN3, UTRN, SDC4, TMCO6, TRPT1, SCRN3, LINC02395, CA13, SLC25A35, ENSG00000275198, BAG2, MFAP5, ST13, NLN, ENSG00000251682,
AP000842.1, RN7SL832P, CDC37L1-DT, CDK19, CSTF2, ANKS1A, GRIA4, RAD23A, ARHGAP29, GRM1, PCIF1, ZNF790-AS1, RIOX2, DDB2, LOC124900430, ENSG00000230182, SSUH2, RAB27A, TNC, KDM2A, ENSG00000259577, SMN2, SAMD3, PLEKHM1, ECHDC1,
FREM2, SLC8A2, ENSG00000268163, ELOAP1, MYO19, CCL18, SUGT1P3, TMEM127, ENSG00000250938, DDOST, KIAA0513, TMEM62, ENSG00000269095, TRGV7, CDKAL1, SEC23IP, ENSG00000273299, RALB, ENSG00000272172, TCP11L1, SERGEF, PLK2, NXNL2, TTC8, RNF224,
MTMR11, PLTP, STC2, SSB, LOC105372165, ENSG00000279665, AP003119.3, COMMD2, TFPT, CDH16, GTF2IRD1, CEP83, ENSG00000237301, ENSG00000253186, MBNL1-AS1, ENSG00000226965, INTS1, AC003988.1, LINC02704, C9orf43, LCN12, MAGI3, COQ4, KSR1, AC135279.4,
KLHDC10, CUL4A, MIR4727, SLC25A17, ADAMTSL1, NTHL1, ZBED5-AS1, DNAJC25, CGB1, ENSG00000228432, ZDHHC21, PNPLA8, DHX9, SMURF2, LAMC2, ACSS2, GCOM1, CDKL3, OTUD4, AC090630.1, AC108516.1, UBXN7, LINC01010, PIGO, BTBD6,
AP001267.4, KCNG4, GHR, PGM5P3-AS1, MOSPD2, ENSG00000218226, CFAP251, MZF1, FOXA3, GNAT2, MIS18A, PLXDC1, TUBA1B, ENSG00000225807, FXR2, ZNF503, ABLIM1, ZNF793-AS1, CLPTM1L, ENSG00000270136, ASAP3, ATP1A1-AS1, MRRF, S100A16, IL6R,
ENSG00000230530, KPNA6, RAB8B, RPS8, ZNF628, PFKFB3, ENSG00000255104, TAF13, IBA57-DT, MRFAP1L1, NOXA1, NT5C3A, SRPK2, GPRASP1, ITGAM, ACADVL, ENOX2, CCN2, EIF5A, C4orf36, YWHAZ, ENSG00000243864, TBC1D23, TUFT1, MECOM,
MIMS1, SYT12, GTPBP3, FAM47E-STBD1, BDNF, EMC6, TUBAP10, ZNF232, SCAT8, MED18, MAPK9-DT, STMP1, NAGK, NFKBIB, AC084346.1, UPF3A, CDK2AP2, HEATR5A, TUBGCP5, CRELD1, SLC2A11, ENSG00000230021, CDK2AP1, HARS2, DCUN1D3,
PAFAH1B3, RAB35-AS1, TRIM52, ENSG00000259066, ENSG00000253618, BTN2A3P, GPR75, YPEL4, HERC3, KIF20A, SLC35B4, AC022509.4, RTEL1, NUDT9, USF1, AC005972.3, PARP12, PSME3, PDIK1L, CHPF, HMCN1, FLT3LG, NAP1L3, ENSG00000224100, CST9LP2,
ENSG00000264538, ARAP1, AL353622.2, UBE2O, SLITRK6, ENSG00000250519, ICA1, PPP1CA, RALGAPB, RPTOR, DECR2, AC008686.1, SRP72P2, MIRLET7A2, ATP5MJ, SCARNA9, LINC01115, MRPL17, DAB2IP, LOC124903398, UMAD1, BPHL, MDH1, ATP13A3, MROH1,
COL5A3, CTPS1, NME1, NCAPH, CPVL, ESYT2, CAPN15, SS18, TTC12, H1-5, ENSG00000227790, MIR5787, TSPAN4, LOC124904154, RPL5P7, PRSS30P, ZCCHC4, NCK1-DT, LTB4R2, C10orf55, TAB2, SLC35D1, ENSG00000223734, ISCA1, FKBP10,
LMOD1, SRXN1, PNPLA1, CERT1, ATXN10, AC009097.4, RPL21P52, POLG, MUC15, NOX5, DNAAF9, ZNF213-AS1, CCDC85A, PIH1D1, PLB1, FZR1, DLST, HCG15, AC068985.1, COX15, INTS15, ETNK1-DT, UBXN6, ZNF285, ZNF136,
PIN4, TMA16, SLC7A10, ENSG00000251405, ATP6V1FP1, KIF16B, ABCA1, RNU6-563P, PSD, KIDINS220, RUVBL1, GNPTG, TCEANC, ITGB5, SMPD4P1, SEPTIN2, EHMT2, C16orf95-DT, NELFE, SEC22C, TTLL7, C19orf53, OSBPL7, ENSG00000230955, ENSG00000229143,
RNU6-1271P, CBX5, ETF1, DHX57, SLC25A6, AC010761.2, SLC24A4, FOXN3-AS1, RSL24D1, PSMD11, CFL2, PITPNB, WDR83OS, CFAP36, AL357314.1, LUC7L2, AC114956.3, EDF1, STAMBP, SH3PXD2A, PTK2B, MTCL2, EFNB2, ENSG00000230731, SLMAP,
ENSG00000243925, ZC3H6, PDSS1, TMEM61, RANBP9, RN7SL371P, RNA5SP456, ERCC3, MIR6892, GSR, ENSG00000236894, BTN2A1, HNRNPLL, LINC00163, INTS6L-AS1, AC138207.4, ENSG00000218976, SFSWAP, CNPPD1, SLC46A1, ENSG00000215878, PHC1, LFNG, HSPB3, RNU4-41P,
ENSG00000264148, EDRF1, LCE3E, MAP3K1, UPB1, FADS3, PROCA1, CNKSR3, C8G, TRAPPC8, TRIM44, POP4, RNU6-244P, CASC11, FKTN-AS1, FOXRED2, ZNF664, WNT4, DLGAP4, H4C13, PIGF, RXFP1, HNRNPL, SF3A3, SMAD3,
RANBP2, SNORD48, ENSG00000267654, ENSG00000233858, ENSG00000271938, ZFP64, AL096814.1, PSRC1, RNA5S17, LINC01392, ENSG00000233396, LMNA, ZFAND4, P4HTM, NDUFA10, CNPY1, CPA5, NBR2, DAPK3, MFHAS1, ATG16L1, GRAMD1C, GANC, ENSG00000233292, CSGALNACT2-DT,
SGSM1, PSMB8, RPL9P28, NDST3, WDR43, DGAT2, RBM15, AC006148.1, DTNB, CNGA4, PCBD2, ZSCAN9, MIR6781, SPRED2, ARHGAP8, BMP7, PSTK, SIRAL2, TRAJ3, RN7SL814P, MRPS22, L3MBTL1, MBD5, C1orf226, CCDC107,
ENSG00000257327, ZNF609, FBXL19, BORCS5, ENSG00000120341, LGALS9, GGPS1, KATNIP, ANKRD54, FRY, ERICH6-AS1, RCAN3, RC3H2, DVL2, H2BC16P, ITGA2, SIX4, ISY1, AC117383.1, COX7A2L, PIGBOS1, SLC38A3, HGD, C3, IL33R,
KLHL11, HMGB1, RIMKLA, XPC, LNX1-AS1, CRTC2, EPN1, ZNF615, CYLD-AS1, TSNAX, ELP5, ENSG00000272384, CENATAC, OAT, ADAM15, NUP54, ENSG00000258793, MYH11, LIX1L, GGA1, CDIP1, LINC00339, ZNF850-DT, LY6S-AS1, CRISPLD1,
KIAA0319L, ATP6V1C1, ENSG00000259609, UPP2, BAIAP2, PRAF2, H2BC27P, ICOS, BHLHE40-AS1, AC022784.3, ZNF33A, TMTC2, FBXO38, KLHL32, NOL4L-DT, CACNB1, VIPAS39, LINC02709, BCDIN3D, ADAMTS6, ZNF250, DPP10, PCNA, ENSG00000273904, PRKAB1,
MUC12, KIFC1, SLC25A36, AP1B1, STX10, FAM120C, DDC, ZNF19, NUP85, MTX1, CCNYL7, TOP1MT, SRSF10, ENSG00000283619, SSPN-AS1, BCRP2, FUT6, BRWD3, TM6SF2, RNF125, CYB5B, SAT1, LYPD6B, WHR1, TRA2B,
SNHG17, ALG13, LNCMB1, GLRA1, DNAAF3, AC005625.1, CEP63, TMEM39A, ENSG00000276771, ERAP2, DOCK2, POLR2C, SLC22A8, POLR3F, LBH, ENSG00000279528, LINC02843, APBA1, KRT1, PKP4, LOC124900535, ENSG00000248101, ATG3, ENSG00000268750, ENSG00000249590,
ATP2A2, ENSG00000214772, RCN2, NAB2, ANKRD33B, CDK20, ENSG00000166848, RND2, ENSG00000272734, DENND6A, AC084864.1, TIAM1-AS1, DMKN, H2BC10, TRNAU1AP, PSMC5, AC010542.2, NOP53, AP001107.5, NCK2, FIBCD1, PDLIM1P2, AC026770.1, LRFN2, RTN3,
AC015819.2, PFKL, CYYR1-AS1, LBR, RAB2B, TRIM38, ENSG00000280778, NTMT1, ARPC2, WNT7A, CFAP44, SLC6A3, ENSG00000229325, APOL3, ERMP1, INTS14, RAB14, DHX16, ANKRD40, GLIS2, CTNNA1, AC016722.3, L3MBTL2, SLC4A8-AS1, ENSG00000255663,
ITPR1-DT, ADAMTS5, LINC02611, PPP3CB-AS1, SLX9, RNU6ATAC, SCMH1-DT, PPP2R5B, RPL9, SCAI, GPR146, POLE3, MUTYH, RIN2, LINC02615, SLC35A1, LINC02823, HSP90AB1, ENSG00000256966, LYPD3, ENSG00000257489, RNA5SP429, ZNF3, TRUB2, FBXO43,
HRH3, ENSG00000226864, MARCOL, BRPF1, PCGF5, NPPB, ACTG1, RAET1E-AS1, MEGF8, PIERCE1, SLC4A2, PTGES3L, RPL36AL, PPM1F, LOC124904411, PSMA6, ENSG00000264488, CDC42EP5, OGDH, FBL, SNHG11, DNASE2, EZH1, ENSG00000258529, TRPV4,
PRRC2A, ENSG00000236807, RIGI, RAP1A, ZNF692, CRPPA, C10orf95-AS1, BIRC3, ANKRD7, GVQW3, BLTP3B, ENSG00000268643, BMAL1, ZNF878, EPHB3, ENSG00000246250, CLCN7, AP003500.1, LOC124902280, ENSG00000258325, TJP3, VAV1, AC073530.1, RAMP1, CLEC5A,
RUSF1, ARF5, PPP1R12C, HOOK2, FAM219B, AC244453.2, MESP2, ZNF470, PDE4B, MIR4999, ENSG00000250771, GH2, AC005042.2, PCGF6, SLC19A2, ENSG00000273249, RMRP, UXT, TSPAN10, ENSG00000228624, BCL2A1, LOC729732, PM20D1, PFKM, KDM5D,
LOC101928893, EFNA4-EFNA3, SCRIB, COA5, ENSG00000230860, ENSG00000228909, TDP2, ENSG00000223768, TPD52L2, ZSWIM8, ENSG00000271040, SRPX2, PARP9, LOC105369147, MAGOHB, B9D1, MOSPD1, WDR5, NSFL1C, RAB3B, ENSG00000264058, CCDC50, SULT6B1, RNU6-924P, PAM,
VKORC1, MACROD2, RPL26L1-AS1, ENSG00000252211, ENSG00000278773, ENSG00000267022, ENSG00000244036, AL356859.1, PPM1B, NAP1L1, ZCCHC7, RANBP6, PPP2CB, TDH, SLC25A25, ASH2L, DHDDS, VSNL1, ZNF213, COPS4, MDGA1, AL161785.3, DDX23, ENSG00000267265, MUC7,
WTIP, AC010280.1, TMEM69, AEBP2, H2BC4, ADM, ENSG00000253677, ZNF165, SLC2A8, CDC14B, ZHX1-C8orf76, MAP3K8, KIF13A, LINC01140, CAV1, REXO1, CCDC88C, ENSG00000230438, ENSG00000279221, KDM4D, TNNT2, ENSG00000260101, AC096649.1, ENSG00000212978, NDUFA13,
AC127522.1, PRPF40B, ECT2, NPAS1, ENSG00000130201, MAP3K7, ENSA, UBE2D1, PUS10, GPRC5B, ENSG00000244879, RP1L1, PLCG1, CAPZB, TIPIN, MIR132, TBCEL, CCDC102B, FBXO2, GSE1, HUWE1, NUP43, MCM8-AS1, JARID2-AS1, ENSG00000254275,
TMEM233, NPHP1, AOPEP, NFKBID, ATP5PO, ARHGAP22, E2F3, SFPQ, SLC4A5, BMPR1A, ENSG00000166984, MAFK, ENSG00000256083, POLR1F, BZW1, EIF1AY, ENSG00000257680, LAMB2, FBXO24, UTP25, AC011815.1, STT3A, CDK5RAP1, MYO1H, RANBP3,
DAPK2, CROCCP2, IKZF4, PARD6A, SAT1-DT, LINC01564, TUBA4A, VCPIP1, LINC01944, CLPB, ENSG00000272162, MRPS30-DT, CELF1, ZNF45, ZNF451, AC005544.1, AC048341.2, ENSG00000254286, UQCRB-AS1, MEAF6, AC023137.1, SEMA5B, TMEM223, PLIN4, MIR374A,
ALDH3A1, ENSG00000228737, FTO, GRN, MARVELD3, TNS2-AS1, RBP3, ADAM10, TMEM41A, CS, LOC105370969, MRPL42, COX6A1, TMEM237, ENSG00000188185, DOCK8, ENSG00000226803, CELF6, ENSG00000239899, NRXN2, NSUN7, UBE2M, ENSG00000236269, ENSG00000225511, ENSG00000254192,
ZNF697, GNG2, VPS26BP1, PRR5, PIM3, MCFD2, AC008763.1, ZNF283, LOC102723324, IRS2, GON7, AC092112.1, HES6, LOC124903587, ENSG00000216621, RDH14, MAPKBP1, FASTKD5, LRRC58, FKBP4, LRP10, AC012485.1, SNAI3, SPATA2, CDRT15P3,
ATIC, RECQL4, AC005162.2, KCNS3, TMEM161B, DNAAF5, PIK3C2G, GSDME, ORMDL3, ILK, ENSG00000225975, LOC101927557, RPL36AP14, ZNF419, H2AC6, ICAM4, RRBP1, LOC105373888, ROBO2, BMS1P4-AGAP5, SUPT7L, LINC02941, MTERF4, KRT18P65, RASSF6,
COX6B1, PAFAH1B1, SAMD11, AC068189.1, NANS, THOC5, KRT6B, MYNN, ELMOD3, OIP5, TMED7-TICAM2, LOC124904039, FABP5P3, SIRAL1, ACAT1, LIG4, BBC3, COG5, NPNT, PKP2, ARHGEF11, HCG9, ENSG00000234784, ENSG00000269145, MRPS5,
LINC01465, LENG8, TXNDC12, PSMC3IP, RNF138, MIR4500HG, RNVU1-15, NOD1, RNU2-21P, ENSG00000283382, YAP1, COPZ1, ZYX, GUSBP11, AL627171.1, TMEM147, TIMELESS, ZNF669, FSD1, SNX14, SOD3, ZNF554, ENSG00000224786, BMP2, ENSG00000262099,
HSPE1P27, GRIP2, TMEM44, CIB1, NOP10, FBXL14, SLC22A15, TMEM135, UBE2D2, KIAA0232, MRPL44, HSD17B11, POFUT1, SBDSP1, ENSG00000279699, LGR5, PSMG1, MSANTD2, CCNI, TPM4, LINC00592, RBM26, CDYL, ENSG00000272801, AHSA1,
CACNB4, ENOSF1, CMC2, ZNF879, AC144450.1, AC022364.1, SCD, AJ003147.1, CDC45, EXOSC8, ENSG00000229922, PBLD, TUBA1C, AC015802.4, TGFA, ZNF684, CARD10, TMEM128, EMSY-DT, BCDIN3D-AS1, POMP, ACOT9, LINC01068, STEEP1, LINC00365,
RNU7-127P, WFS1, ANO2, TRBV8-1, INSIG1, SEH1L, ENSG00000239969, MFSD1, RNU6-920P, ENSG00000279933, ENSG00000166104, NGLY1, CENPS-CORT, PACSIN2, RBM20, AC099681.2, MIR4790, BRINP2, RNA5SP200, B9D2, TMEM59L, GPR89P, RPL10P15, SDR16C5, SIX5,
NDUFB11, STEAP1, ENSG00000259564, LOC100422399, ADCK5, LINC01347, ENSG00000204709, LOC115308161, DPY19L4, C17orf67, RFX2, IL1RAP, ZNF582, ERCC2, DHX40, MIR5695, STARD13-AS, GLUL, TMEM253, IL40, CINP, HPSE, PRKCZ, LINC02068, GFUS,
LOC317727, PPIB, NME9, CARD14, ENSG00000280187, LOC107984948, COX6CP5, CD55, ENSG00000163602, VPS39, L3MBTL3, DDIT4, IFIT1, CPA4, AC083806.3, BLOC1S5-TXNDC5, EPDR1, ZEB1, CAPRIN1, RPL11, RMI2, SRFBP1, CCDC33, ENSG00000259867, KRT8,
CPNE4, LGR6, ENSG00000267375, CLPTM1, RBMS2, CCDC192, PSMA2P3, SHOC2, DDX52, LPCAT4, USP53, RESF1, GAB1, ALG3, KCNH3, CDH15, CYC1, TRAK1, ENSG00000227487, METRNL, EID1, SLC12A4, ABCE1, LINC02833, CXADR,
ZNF277, ENSG00000259929, TIGD6, CDH18, KCNC3, AL158152.2, FTCD, RNU6-863P, AC015795.1, IDH2, LILRB1, MEST, LIN54, LRRC42, KLHL20, ZFP30, ENSG00000277602, RBM5, PMF1-BGLAP, PHF21A, URI1, CDC25B, IL6ST, MIF4GD, CIITA,
SH3BGR, PURG, CLPP, PRPSAP2, EMX2, TRIR, ENSG00000229473, ENSG00000283023, PISD, KCNC4, LOC100506474, GTSE1-DT, TFAP2A, RETREG1, RPL32P20, DCAF17, SCMH1, PLA2G4E-AS1, RAB5B, RNU6-947P, ENSG00000262691, PAX5, CNN1, MIR3659HG, TMEM102,
PUS7L, S100A11, CGNL1, PMPCA, ACTMAP, LINC03126, DIDO1, ENSG00000273255, EPAS1, GUCD1, KIFC3, LOC105372435, ARHGAP11B-DT, FAM222A, ZNF174, LRRC2, CASC3, H1-9P, ZNF532, LLPH, MIPEP, VPS13A, TXNDC9, NOL10, AP001189.5,
OCIAD1, ABCG1, AC021549.1, RNU7-27P, ENSG00000275038, SPNS3, TMEM105, AC025442.1, ASPSCR1, LOC105374971, ENSG00000280032, ZNF587B, TMEM200B, LOXL1, PAPLN, COPS7B, CEACAM19, ZNF785, MRPS11, ARHGEF19, ENSG00000235494, ZNF567, GLI3, NEK7, SLC6A1-AS1,
GRAMD4, KRT87P, DCP1A, ENSG00000272834, PARP15, KCTD14, KATNA1, RCAN2, ENSG00000278237, AC022884.1, CNOT9, PNPLA4, NOS3, ISL1, OTUB1, ROGDI, RPS15, ENSG00000231770, JRK, TMF1, TANC2, ENSG00000164053, LOC105376588, CDNF, N4BP1,
TIAM1, MRTO4, AC005920.1, RNU5B-1, ENSG00000259637, METTL17, SCAMP4, ENSG00000267178, TCEA1, AGAP1, ZNF613, AC091212.1, ENSG00000231304, RCBTB2, AC113361.1, LINC03048, PIERCE2, SPATC1L, AC026462.4, TMEM167B, AC092567.1, HEIH, NXPH3, KPNA3, MTIF3,
POLR2M, FKBP9, CBLL1-AS1, STYK1, CCDST, NUCB2, SYT1, MAP2K4, SERPINA1, CIBAR1-DT, VESTAR, RBM19, SMIM29-AS1, TMEM125, CEP128, MTMR8, RPF1, ENSG00000273189, MTNR1A, STMN3, LNX2, TNKS2, RHOC, AC044849.1, UTP3,
CCNE2, CCNK, ANTKMT, AC022784.2, AL049796.1, C5orf15, SEMA3E, PCDHGB7, ITGA7, VWA8-AS1, ENSG00000267737, DPH3, IMMT, RPL32P3, PLBD2, AC008957.3, ENSG00000229291, ENSG00000256594, PEX12, PUDP, ENSG00000270234, SPRYD7, ETFA, G6PD, NMUR1,
CTSD, SAAL1, H2BC8, HLA-DPB1, HOXA3, SLC7A8, RAB7A, NDFIP2-AS1, IGLV11-55, HAGHL, LOC105376429, PLA2G4F, CNTRL, UIMC1, ZNF574, SLC2A4, ZBTB3, CDC37L1, AC022537.1, ENSG00000233933, CD300LG, LAMTOR5-AS1, MAN1A2, AL353708.3, TMEM266,
EXD3, ENSG00000280284, FBXO39, ASXL2, MYBPC1, CTF2P, RRP1, SPRY2, CCR1, B3GLCT, AC092720.1, AL049840.4, ENSG00000249572, CHD1L, GJB3, ZNF490, PACS2, RFTN1, PNRC1, ENSG00000236869, RUFY3, ENSG00000267335, SNX25, FGD4, BTBD9,
HGFAC, DNAJB12, SSX2IP, SLC12A8, SCG3, FCRLA, DYNLT2B, GUF1, CLCN6, AC011471.2, KIF18B, ENSG00000271560, METTL16, HUS1, HMGCS1, CKMT2, WASHC5, SELENOOLP, ENSG00000267110, DTX3, CES4A, H2BC26, AC005479.2, IPO9, SRI,
AC015818.2, GNAI2, TMEM130, RPL37, ENSG00000228404, SPIRE2, WNT11, ADORA3, LAMA3, POLR2L, C6orf120, GINS1, ZBTB26, NR3C2, TNFAIP6, PTMA, SLC7A6OS, ZNF142, ZFP36, CD47, SNHG31, RN7SL654P, PRKCI, CHD8, CHP1,
PSCA, CEMIP, PDGFA, ENSG00000213204, CYP2C23P, ENSG00000260729, ENSG00000261832, AC009102.1, RN7SL794P, ENSG00000249085, NOSIP, ADAT2, ENSG00000226499, YWHAH, PTK2, C18orf32, TRAPPC3, MIR6076, ARHGAP5, WNT10A, FAM185A, MED8, IMPDH2, LINC01359, SNORA16A,
CNTN3, ENSG00000228323, SLAIN1, GPS2P2, PLD5, ENSG00000283472, MVB12A, ENSG00000224321, ENSG00000232474, POLR3G, DCUN1D4, GS1-24F4.2, TMEM181, ZNF658, UBE2E2, SMARCA2, ATP8A1, AC100778.2, TMEM64, PMP22, LINC00462, EPB41L4B, NRXN1, ENSG00000215483, TMEM222,
AC010776.3, RBMXL1, PFKFB3-AS1, RWDD3-DT, AGBL5-AS1, MTF2, AC007728.3, ENSG00000236643, CYP4F12, RNA5SP245, TTLL11, ENSG00000235685, SLC2A1-DT, TGOLN2, ENSG00000115239, ARID4B, AL662791.1, CD82, BAK1, SNIP1, ATP13A1, PLOD2, SYNJ2BP, ZNF514, RUVBL2,
RMND1, PDCD4, PRDM10, EVA1B, HOXA9, SLC39A9, ZNF584, MIR7702, MIEF1, ICA1L, FDXR, SORBS2-AS1, ACSF3, RPL24, SPAG7, MIR4530, ARRB1, C1QL4, LINC02971, ERCC6, ENSG00000229582, IMMP2L, AARSD1, RNA5SP146, ENSG00000277563,
MRPS27, SORBS1, TSNAX-DISC1, EBAG9, MYEOV, AC009961.1, NFU1, ZDHHC18, ENSG00000242154, ENSG00000216331, AC084824.4, AL023806.1, LOC105370921, SLK, PRCD, ZNF385A, EEF1AKMT2, PSMG3, BBX, RSRC1, STARD5, ELF3, ENSG00000228065, AL357078.1, PCSK5,
ARPIN-AP3S2, AC011374.1, STAU2-AS1, ENSG00000239569, ENSG00000255364, LINC01654, AC009509.2, PDCL3, RBM10, ZNF84, EARS2, LITAF, SNX8, ATP6V0E2-AS1, POGLUT2, TIGAR, ENSG00000243993, PAQR4, ATF5, TBL1XR1, TNFAIP1, NXT1, SLC66A1, FLAD1, HEY1,
PRR36, DENND2B, USP43, USP38, CYP51A1-AS1, MT-TQ, AL162258.2, ENSG00000219491, RPL36A-HNRNPH2, TBX2, GREB1, ENSG00000226412, RBMS1, ADAR, LINC01910, BOLA1, ENSG00000272647, AL133353.1, TRAJ5, EIF2B5, ZNF14, AP2A1, FEN1, TAMM41, YWHAH-AS1,
SNORD54, PIGC, CMTR2, AL355607.1, PPOX, PRPF6, C22orf23, FYN, PBX1, RBM4B, TMEM9B, SEC14L2, MTERF1, DIS3L, LINC01558, IL1RN, ZNF548, PHLDA2, SRCIN1, ROM1, PHAF1, ENSG00000256100, GPR78, TTC17, EPHB4,
RNA5SP56, SH3PXD2B, C15orf61, AKT2, LOC105370941, ENSG00000253125, SNRPD2, DPY30, CALU, MCM4, LAMP1, ENSG00000269533, ENSG00000272356, ETS1-AS1, BTBD1, HEXIM2, FARP2, MYB, PROSER3, MYO9A, AC006441.1, ENSG00000253784, RABEP2, CCDC180, DNAJC9-AS1

Factor: RCOR1 (REST corepressor 1)
